Organism: Homo sapiens
Source: Probes & Drugs

Targets (4):
- DEOA: biochemical pActivity 4.72
- MAOA (monoamine oxidase A): biochemical pActivity 4.54
- MAOB (monoamine oxidase B): biochemical pActivity 4.63
- PTPN1 (protein tyrosine phosphatase non-receptor type 1): biochemical pActivity 4.14

Compound: PD216902
